Organism: Homo sapiens
Source: Enrichr library ARCHS4 IDG Coexp
Set type: genes whose expression correlates most with the named gene across public RNA-seq samples
Resource: http://amp.pharm.mssm.edu/archs4

Genes (299):
KCNE3, SBNO2, GLT1D1, NCF4, TNFAIP2, IRAK3, RNF166, FCGR3A, AOAH, TMEM154, HLA-E, XPO6, TYMP, PREX1, NIBAN1, ADGRE2, CDC42SE1, DOCK2, RXRA, MYO9B, FGR, RNF19B, DOK3, RIPOR2, SECTM1,
NADK, CYBA, FCGR1A, SH3BP1, MS4A6A, RIN3, MNDA, RASGRP4, COTL1, LILRA6, OSCAR, MAP3K3, FRAT1, ARHGAP4, DPEP2, SIGLEC14, KDM6B, SIRPA, STAT6, NCF1B, CLEC12A, P2RY13, CPPED1, CSK, TYROBP,
C5AR1, WIPF1, NINJ1, APOBEC3A, CFP, DYSF, PPP1R18, STK40, FERMT3, CR1, CTSS, MCL1, CCR1, PSTPIP2, TNFSF13, FCGR1BP, LIMK2, TLR8, THEMIS2, SELL, TBXAS1, FCER1G, IRF1, SLC12A9, MX2,
TMEM71, TNFRSF1B, FYB1, TCIRG1, SIRPB1, N4BP1, CCDC88B, SNX20, LILRA2, OR52K3P, PROK2, PTPRC, RPS6KA1, SIGLEC5, R3HDM4, TREM1, GPSM3, FCGR1CP, LILRB2, SSH2, DOCK8, SLC11A1, LAPTM5, TLR6, S100A9,
ADORA2A, EVI2B, CCR3, SMAP2, ITGAM, ACSL1, HRH2, MXD1, CYTH1, AP5B1, SLC46A2, PLEKHO2, DDX60L, HCAR2, MSRB1, LILRA3, HCLS1, LGALS9, FMNL1, STXBP2, PIK3AP1, PTAFR, NBEAL2, ARHGAP45, CLEC4E,
ATG16L2, CASP1, GIMAP8, HLX, CORO1A, JAML, NCKAP1L, LRRC25, ITGB2, EHBP1L1, TNFRSF10C, ZDHHC18, CXCR1, ADGRE5, GBP2, SIRPB2, FFAR2, SEMA4D, BCL3, LRCH4, TNIP1, LYN, TMEM140, WAS, SLC43A2,
PIK3R5, GCA, SHKBP1, IL10RA, PSTPIP1, SIPA1, ITGAX, AC018755.18, PTPN6, FCGR3B, ARHGAP25, NLRC4, IL6R, ARAP1, NCF1, LILRA1, CASP4, RHOG, NAMPTP1, FLI1, PLEK, RNPEPL1, PLXNC1, ITM2B, ICAM3,
CXCR2, MYO1F, FPR2, LSP1, RASSF5, KCNQ1, GAB2, HLA-B, DENND3, TREML3P, FRAT2, FGL2, SLC15A3, PLCB2, HLA-A, FCN1, PRMT2IP, CSF2RB, UNC13D, ARHGAP27, MMP25, CLEC4D, ADAM8, CD53, SPI1,
BST1, HK3, IGSF6, LST1, CYTH4, AIF1, C19orf38, NFAM1, CEACAM3, CHST15, MOB3A, IRF2, RASSF2, LCP1, RELT, MYO1G, EFHD2, SELPLG, TLR1, MEFV, FCGR2C, CYBB, GMIP, ALOX5, SEMA4A,
SAMHD1, MS4A7, PILRA, LITAF, TLR2, MAN2B1, TGFB1, FPR1, ARRB2, GNAI2, FLOT2, ZBTB7B, C3AR1, ABTB1, ARHGAP30, NPL, SLC31A2, S1PR4, VASP, FGD3, PARVG, MPEG1, ADCY7, ARHGAP9, NCF2,
OGFR, AC079325.6, SH3BP2, NOD2, LILRB1, IL17RA, VSIR, CD300LB, ADGRG3, PADI4, AQP9, HLA-C, VAV1, GLIPR2, APBB1IP, GRK6, PLBD1, LILRB3, BCL6, RARA, PRKCD, PPM1M, PIK3CD, TLR4, ZYX,
SIGLEC10, STK10, TXNIP, MYD88, GRK2, LFNG, C11orf21, LILRA5, RNF149, PTPRJ, STX11, CLEC7A, NCF1C, EMILIN2, TAGAP, SIGLEC9, PLEKHO1, AKNA, VNN2, CD4, ADGRE3, LCP2, EHD1, FAM157A

Set: ADGRE1 IDG GPCR ARCHS4 coexpression
